GO term: GMP synthase (glutamine-hydrolyzing) activity
Species: Canis lupus familiaris
Database: Gene Ontology annotations
Description: Catalysis of the reaction: ATP + XMP + L-glutamine + H2O = AMP + diphosphate + GMP + L-glutamate + 2H+.
Identifier: GO:0003922
Parent terms: is a carbon-nitrogen ligase activity, with glutamine as amido-N-donor
Child terms with annotated genes: GMP synthase activity (1)
Aspect: molecular function
Evidence codes: IEA electronic annotation

Genes annotated directly (1):
- GMPS (guanine monophosphate synthase): enables, IEA
